KCNT2 (Homo sapiens): relations recorded in MSigDB transcription factor motif sets

KCNT2 has its expression controlled by CUX1; ELK1; KAT2B; MAX; MAZ; MIF; MYC; NF1; PCBP1; POU2F1; POU3F2; RELA; STAT3; YY1; ZEB1.